# MP_DETACHED_EPICARDIUM

Organism: Mus musculus
Source: MSigDB 2026.2.Mm, Mammalian Phenotype Ontology

partial or complete dissociation of the epicardium from the underlying myocardium

Members (5):
- Ncoa6 (nuclear receptor coactivator 6)
- Epor (erythropoietin receptor)
- Epo (erythropoietin)
- Baiap2 (brain-specific angiogenesis inhibitor 1-associated protein 2)
- Pdpn (podoplanin)

Exact source: MP:0031589
